Cell type: T helper 17(Th17) cell, Skin
Species: Mus musculus
Database: CellMarker 2.0
Cell Ontology: CL:0000899
Papers: MiR-193b-3p-ERBB4 axis regulates psoriasis pathogenesis via modulating cellular proliferation and inflammatory-mediator production of keratinocytes. Cell death & disease 2021 (PMID 34667159)
Tissue: Skin
Condition: normal

Marker genes (2):
- Il17a (interleukin 17A): experiment (PMID 34667159)
- Il17f (interleukin 17F): experiment (PMID 34667159)
